Organism: Homo sapiens
Source: miEAA, GO Annotations indirect mature

microRNAs (51):
- hsa-miR-500b-3p
- hsa-miR-124-3p
- hsa-miR-182-5p
- hsa-miR-4768-5p
- hsa-miR-130b-5p
- hsa-miR-520h
- hsa-miR-1200
- hsa-miR-146a-3p
- hsa-miR-301b-5p
- hsa-miR-378a-5p
- hsa-miR-544b
- hsa-miR-6790-3p
- hsa-miR-4753-3p
- hsa-miR-3191-5p
- hsa-miR-192-5p
- hsa-miR-218-1-3p
- hsa-miR-3620-3p
- hsa-miR-6833-3p
- hsa-miR-9-3p
- hsa-miR-4653-5p
- hsa-miR-3934-5p
- hsa-miR-10a-5p
- hsa-miR-216b-5p
- hsa-miR-3921
- hsa-miR-218-5p
- hsa-miR-4524b-3p
- hsa-miR-3167
- hsa-miR-6821-3p
- hsa-miR-301a-5p
- hsa-miR-4312
- hsa-miR-4324
- hsa-miR-627-3p
- hsa-miR-6880-3p
- hsa-miR-631
- hsa-miR-4682
- hsa-miR-6809-3p
- hsa-miR-520g-3p
- hsa-miR-764
- hsa-miR-3661
- hsa-miR-186-3p
- hsa-miR-150-5p
- hsa-miR-615-3p
- hsa-miR-876-5p
- hsa-miR-125a-3p
- hsa-miR-3908
- hsa-miR-1324
- hsa-let-7a-5p
- hsa-miR-335-5p
- hsa-miR-6778-3p
- hsa-miR-186-5p
- hsa-miR-640

microRNA set: purinergic nucleotide receptor signaling pathway (GO:0035590)
